microRNA set: VASH1
Species: Homo sapiens
Database: miEAA, miRTarBase mature

microRNAs (47):
hsa-miR-6843-3p, hsa-miR-6848-3p, hsa-miR-140-3p, hsa-miR-6738-5p, hsa-miR-5194, hsa-miR-877-3p, hsa-miR-133a-5p, hsa-miR-5008-3p, hsa-miR-7111-3p, hsa-miR-3184-3p, hsa-miR-6840-3p, hsa-miR-3663-5p, hsa-miR-6787-3p, hsa-miR-623, hsa-miR-6738-3p, hsa-miR-3977, hsa-miR-30e-5p, hsa-miR-5001-3p, hsa-miR-4534, hsa-miR-152-5p, hsa-miR-6737-3p, hsa-miR-1914-3p, hsa-miR-335-5p, hsa-miR-30c-5p, hsa-miR-211-5p,
hsa-miR-204-5p, hsa-miR-6881-3p, hsa-miR-4727-5p, hsa-miR-1914-5p, hsa-miR-6131, hsa-miR-7106-5p, hsa-miR-6856-3p, hsa-miR-6780a-3p, hsa-miR-138-5p, hsa-miR-3667-3p, hsa-miR-665, hsa-miR-765, hsa-miR-6792-3p, hsa-miR-4779, hsa-miR-30d-5p, hsa-miR-30b-5p, hsa-miR-6736-3p, hsa-miR-6834-3p, hsa-miR-6885-3p, hsa-miR-5088-3p, hsa-miR-7157-3p, hsa-miR-30a-5p
